Organism: Homo sapiens
Source: CellMarker 2.0
Tissue: Alveolus
Condition: normal

Marker genes (3):
- CR3: experiment (PMID 2141477)
- HLA-DR: experiment (PMID 2141477)
- PLA2G7 (phospholipase A2 group VII): experiment (PMID 33257409)

Cell type: Macrophage, Alveolus
Cell Ontology: CL:0000235
Papers: Different cell surface and phagocytic properties in mononuclear phagocytes from blood and alveoli. A comparative study of blood monocytes and alveolar macrophages from human nonsmokers using flow cytofluorometry. APMIS : acta pathologica, microbiologica, et immunologica Scandinavica 1990 (PMID 2141477) | Lung transplantation for patients with severe COVID-19. Science translational medicine 2020 (PMID 33257409)
